Organism: Homo sapiens
Source: Enrichr library ProteomicsDB 2020
Set type: proteins with high abundance in a cell line or tissue by mass spectrometry
Resource: https://www.proteomicsdb.org/

Genes (375):
ABCD4, ACO1, ADAM15, ADAM9, AGRN, AHDC1, AHNAK2, AHR, AJUBA, AKAP9, AKTIP, ALCAM, ALDH1A2, ALDH1A3, ANTXR2, APLP2, ARFGEF3, ARFIP1, ARHGAP35, ARHGAP5, ARHGEF12, ARK2N, ASAH1, ASB9, ATAD5,
ATG9A, ATP8B1, ATP9A, B3GALT6, BAIAP2L1, BARD1, BASP1, BCL7B, BCL9L, BCOR, C19orf33, C1orf116, C5orf15, CAND1, CAPN2, CAPNS1, CAST, CASZ1, CBFA2T2, CBX4, CCDC6, CCND1, CDC42BPG, CDC42EP3, CDH1,
CDKN1A, CDS1, CELSR1, CLDN4, CLMN, CLSTN1, CMTM4, COX17, CRABP2, CSPP1, CTNNA1, CTTN, CYB5A, CYTH3, D2HGDH, DAPK3, DCAF5, DCBLD2, DCTD, DHRS3, DHRS7, DHRSX, DNAJB2, DNAJC25, DOCK5,
DOCK9, DSG2, DSTN, DTWD2, DTX2, DVL3, DYNLT3, EDIL3, EFEMP1, EGFR, EIF5, ELF3, ELMO3, ELMOD2, EMB, EMC9, EPB41L1, EPB41L4B, EPC1, EPHB2, EPS8L2, ERC1, ESRP2, EVI5, EVI5L,
EVPL, EXOC6B, EXPH5, EXT2, FAAP100, FAM177A1, FAM50A, FBN1, FBXO11, FCER1G, FDFT1, FDX1, FERRY3, FHIP1A, FHL2, FKBP3, FMN1, FN1, FOSL2, FUCA2, FUT8, GAB1, GABARAPL1, GALNT1, GALNT10,
GALNT5, GDF15, GDI1, GDPD3, GGNBP2, GIPC1, GNPTAB, GOLGA4, GOLGA5, GOLM1, GOT1, GPRC5A, GSR, GSTP1, GTF2IRD1, HABP4, HEBP1, HMGB3, HMGCR, HOMER3, HRAS, IL1RAP, INPP1, INPP4A, INPP4B,
IRS1, ITGA2, ITGA3, ITGB6, ITPKC, ITSN1, KIDINS220, KIF13B, KIF5B, KIFC3, KLC2, KLC3, KRT19, KRT7, KRTCAP3, LAMA5, LARP6, LATS1, LDLR, LGALS3, LIMCH1, LMAN2L, LMO7, LPP, LRP10,
LSS, MACC1, MAFF, MAL2, MANSC1, MAP3K6, MAPK13, MB21D2, MBOAT1, MBOAT2, MBOAT7, MBTPS1, MCTP2, MCU, MDK, MET, MFSD6, MGRN1, MGST2, MICAL2, MID1, MMADHC, MPP7, MST1R, MTMR3,
MTUS1, MUC1, MYOF, NAMPT, NAT1, NECAP1, NEDD4, NEDD4L, NEK4, NGEF, NGRN, NPC2, NPEPPS, NR2F6, NRP1, NT5E, NUDT19, OAT, OCLN, OCRL, PACS2, PACSIN3, PAFAH1B2, PALS1, PAM,
PATJ, PDCL, PDE4DIP, PDLIM5, PDZD11, PEG10, PFKFB3, PGM2L1, PGM5, PHF12, PHLDA1, PHLDA2, PHLDA3, PI4K2B, PIEZO1, PIP4K2C, PKD2, PLAT, PLAU, PLEKHA7, PLP2, PLS3, PLXNA2, PLXNB2, PM20D2,
POLI, PPFIA1, PPL, PPP1R13B, PPP1R14C, PPP1R9A, PPP2R3A, PPP2R5C, PPTC7, PSMC3, PSMC5, PTAR1, PTGES, PTRH1, PYGO2, R3HDM4, RAB21, RAD51AP1, RAI14, RAPH1, RASSF7, RDX, REST, RFFL, RGL2,
RHOC, RHPN2, RNF121, RPS6KC1, RUFY2, S100A11, S100A6, SAMD4A, SAR1B, SARAF, SAV1, SCEL, SCIN, SDC2, SDC4, SEC23A, SEMA4B, SEPTIN9, SH2D3A, SH2D4A, SH3RF1, SHB, SIK2, SIK3, SLC20A2,
SLC39A6, SLC39A8, SLC41A3, SLC44A2, SLC9A6, SMPD1, SNX14, SORBS3, SPA17, SPAG9, SPINT1, SPINT2, SQSTM1, SREBF2, STAP2, STARD13, STBD1, STC2, STEAP1, STEAP2, STRN3, SVIL, SYT1, SYTL2, TAB2,
TACSTD2, TANC2, TAX1BP3, TBC1D15, TBCEL, TBX3, TEAD1, TJP2, TMCC1, TMEM123, TMEM128, TMEM131, TMEM134, TMEM165, TMEM184C, TMEM259, TMSB10, TMSB4X, TNFRSF10B, TNRC18, TNS3, TP53I11, TPBG, TPCN1, TPI1,
TRAM1, TRERF1, TRIM2, TRIM44, TRIP10, TSC22D2, TSLIG3C, TSPAN13, TSPAN15, TTC21B, TUBA4A, TUSC3, UBAP1, UBE2A, ULK1, UPP1, WWC3, XPR1, ZBTB2, ZFAND2B, ZNF146, ZNF185, ZNF316, ZNF579, ZNF618

Set: Colon C10 PDB:201053 C10 CRC65
